# phosphoribosylaminoimidazolecarboxamide formyltransferase activity

Organism: Canis lupus familiaris
Source: Gene Ontology annotations
Aspect: molecular function
Evidence codes: IBA biological aspect of ancestor; IEA electronic annotation

Catalysis of the reaction: 10-formyltetrahydrofolate + 5'-phosphoribosyl-5-amino-4-imidazolecarboxamide = tetrahydrofolate + 5'-phosphoribosyl-5-formamido-4-imidazolecarboxamide.

Genes annotated directly (2):
- ATIC (5-aminoimidazole-4-carboxamide ribonucleotide formyltransferase/IMP cyclohydrolase): enables, IEA; IBA
- A0A8I3NB76: enables, IEA; IBA

Identifier: GO:0004643
Parent terms: is a hydroxymethyl-, formyl- and related transferase activity
